Organism: Mus musculus
Source: Rat Genome Database disease ontology annotations
Evidence codes: IAGP association of genotype and phenotype; ISO sequence orthology

Genes annotated directly (1):
- Cd2ap (CD2-associated protein): IAGP from MouseDO; ISO from OMIM; ISO from ClinVar PMID:10514378

Disease: focal segmental glomerulosclerosis 3
A focal segmental glomerulosclerosis that has material basis in loss of function mutation in the CD2AP gene on chromosome 6p12.3.
Identifier: DOID:0112245
Synonyms: CD2AP-related condition; FSGS3
Parent terms: is a autosomal genetic disease; is a focal segmental glomerulosclerosis
